Organism: Homo sapiens
Source: miEAA, miRWalk Pathways mature

microRNAs (192):
hsa-let-7a-5p hsa-let-7b hsa-let-7b-5p hsa-let-7c hsa-let-7c-5p hsa-let-7e hsa-let-7e-5p hsa-let-7f-5p hsa-let-7g-5p hsa-miR-1-3p hsa-miR-100-5p hsa-miR-101-3p hsa-miR-103a-3p hsa-miR-106a-5p hsa-miR-106b-5p hsa-miR-10a-5p hsa-miR-10b-5p hsa-miR-122-5p hsa-miR-1226-3p hsa-miR-1226-5p hsa-miR-124-3p hsa-miR-125a-5p hsa-miR-125b-5p hsa-miR-126-3p hsa-miR-126-5p
hsa-miR-1260b hsa-miR-128-3p hsa-miR-1285-3p hsa-miR-1296-5p hsa-miR-1301-3p hsa-miR-130a-3p hsa-miR-130b-3p hsa-miR-130b-5p hsa-miR-132-3p hsa-miR-133a-3p hsa-miR-135a-5p hsa-miR-135b-5p hsa-miR-137-3p hsa-miR-138-5p hsa-miR-140-3p hsa-miR-140-5p hsa-miR-141-3p hsa-miR-142-3p hsa-miR-145-5p hsa-miR-146a-5p hsa-miR-146b-5p hsa-miR-148a-3p hsa-miR-148b-3p hsa-miR-149-5p hsa-miR-150-5p
hsa-miR-151a-5p hsa-miR-155-5p hsa-miR-15a-5p hsa-miR-15b-5p hsa-miR-16-1-3p hsa-miR-16-5p hsa-miR-17-3p hsa-miR-17-5p hsa-miR-181a-5p hsa-miR-181b-5p hsa-miR-181c-5p hsa-miR-181d-5p hsa-miR-182-5p hsa-miR-183-5p hsa-miR-184 hsa-miR-185-5p hsa-miR-186-5p hsa-miR-18a-5p hsa-miR-1914-5p hsa-miR-192-5p hsa-miR-193b-3p hsa-miR-194-5p hsa-miR-195-5p hsa-miR-196a-5p hsa-miR-196b-5p
hsa-miR-197-3p hsa-miR-199a-3p hsa-miR-199a-5p hsa-miR-19a-3p hsa-miR-19b-1-5p hsa-miR-19b-3p hsa-miR-200a-3p hsa-miR-200b-3p hsa-miR-200c-3p hsa-miR-204-5p hsa-miR-206 hsa-miR-20a-5p hsa-miR-21-5p hsa-miR-210-3p hsa-miR-214-3p hsa-miR-215-5p hsa-miR-216b-5p hsa-miR-218-5p hsa-miR-219a-5p hsa-miR-22-3p hsa-miR-221-3p hsa-miR-222-3p hsa-miR-224-5p hsa-miR-23a-3p hsa-miR-23b-3p
hsa-miR-24-2-5p hsa-miR-24-3p hsa-miR-25-3p hsa-miR-26a-5p hsa-miR-26b-5p hsa-miR-27a-3p hsa-miR-27b-3p hsa-miR-296-5p hsa-miR-29a-3p hsa-miR-29b-3p hsa-miR-29c-3p hsa-miR-301a-3p hsa-miR-302a-3p hsa-miR-302b-3p hsa-miR-302c-3p hsa-miR-302d-3p hsa-miR-30a-3p hsa-miR-30a-5p hsa-miR-30b-3p hsa-miR-30c-2-3p hsa-miR-30c-5p hsa-miR-30d-5p hsa-mir-31 hsa-miR-31-3p hsa-miR-31-5p
hsa-miR-320a-3p hsa-miR-320b hsa-miR-320c hsa-miR-324-3p hsa-miR-324-5p hsa-miR-331-3p hsa-miR-335-5p hsa-miR-337-3p hsa-miR-338-3p hsa-miR-33a-5p hsa-miR-340-3p hsa-miR-342-3p hsa-miR-34a-5p hsa-miR-34b-3p hsa-miR-34b-5p hsa-miR-34c-5p hsa-miR-361-3p hsa-miR-365a-3p hsa-miR-374a-5p hsa-miR-374b-5p hsa-miR-375-3p hsa-miR-378a-3p hsa-miR-380-5p hsa-miR-421 hsa-miR-423-3p
hsa-miR-423-5p hsa-miR-424-5p hsa-miR-425-5p hsa-miR-429 hsa-miR-449a hsa-miR-449c-5p hsa-miR-450a-5p hsa-miR-451a hsa-miR-454-3p hsa-miR-483-3p hsa-miR-484 hsa-miR-485-5p hsa-miR-503-5p hsa-miR-504-5p hsa-miR-505-3p hsa-miR-505-5p hsa-miR-520b-3p hsa-miR-532-3p hsa-miR-562 hsa-miR-584-5p hsa-miR-590-3p hsa-miR-605-5p hsa-miR-608 hsa-miR-612 hsa-miR-615-3p
hsa-miR-628-3p hsa-miR-652-3p hsa-miR-7-5p hsa-miR-744-5p hsa-miR-760 hsa-miR-769-3p hsa-miR-769-5p hsa-miR-877-3p hsa-miR-877-5p hsa-miR-9-5p hsa-miR-92a-3p hsa-miR-92b-3p hsa-miR-93-5p hsa-miR-935 hsa-miR-940 hsa-miR-941 hsa-miR-98-5p

microRNA set: hsa04310 Wnt signaling pathway
